# check

Organism: Homo sapiens
Source: Harmonizome dataset GeneRIF Biological Term Annotations
Set type: biological term
Association: gene-biological term associations from literature-supported statements describing functions of genes
Measurement: association by literature curation

Genes (39):
CTBP1, PTGS2, ATG7, CRP, CHEK1, NAMPT, BAX, ADI1, NOL3, IL1RN, MYB, BCL2L1, SMPD2, SLC6A4, CASP9, BRCA1, MST1R, LATS2, PTGS1, NLRX1, BLM, HINT1, TGFB1, RIOK1, STK11,
IL10, CRYAA, RAD51, SRC, TCF7L2, F5, AR, MAPT, TERT, ATR, SIRT1, KRT18, HLA-E, YWHAQ
